Organism: Homo sapiens
Source: miEAA, NPInter mature

microRNAs (5):
- hsa-miR-106a-3p
- hsa-miR-485-3p
- hsa-miR-486-3p
- hsa-miR-6884-5p
- hsa-miR-744-3p

microRNA set: RP11-235E17.6
